Organism: Homo sapiens
Source: DisGeNET, curated associations
Class: Acquired Abnormality

Associated genes (5):
- CAT (catalase): score 0.30; CTD; 1 papers
- MPO (myeloperoxidase): score 0.30; CTD; 1 papers
- NFE2L2 (NFE2 like bZIP transcription factor 2): score 0.30; CTD; 1 papers
- TP53 (tumor protein p53): score 0.30; CTD; 2 papers
- KEAP1 (kelch like ECH associated protein 1): score 0.30; CTD; 1 papers

Disease: Keratoma
UMLS: C0086501
